Organism: Mus musculus
Source: miEAA, miRWalk GO mature

microRNAs (26):
- mmu-miR-223-3p
- mmu-miR-181a-5p
- mmu-miR-30d-5p
- mmu-miR-214-3p
- mmu-miR-149-5p
- mmu-miR-23b-3p
- mmu-miR-219a-5p
- mmu-miR-486a-5p
- mmu-miR-23a-3p
- mmu-miR-7b-5p
- mmu-miR-122-5p
- mmu-miR-541-5p
- mmu-miR-30e-5p
- mmu-miR-128-3p
- mmu-miR-139-5p
- mmu-miR-125b-5p
- mmu-miR-30b-5p
- mmu-miR-30a-5p
- mmu-miR-196a-5p
- mmu-miR-340-5p
- mmu-let-7b-5p
- mmu-miR-30c-5p
- mmu-miR-190a-5p
- mmu-miR-9-5p
- mmu-miR-425-5p
- mmu-miR-124-3p

microRNA set: GO0001078 rna polymerase ii binding in negative regulation of transcription
